# protein secretion (GO:0009306)

Organism: Drosophila melanogaster
Source: FlyEnrichr library GO Biological Process GeneRIF Predicted zscore
Set type: genes predicted for the term from their co-expression with genes already linked to it

Genes (82):
- GNBP3 (Gram-negative bacteria binding protein 3)
- ogre (optic ganglion reduced)
- ltl (larval translucida)
- wit (wishful thinking)
- jing (jing)
- Cirl (Calcium-independent receptor for alpha-latrotoxin)
- tkv (thickveins)
- fw (furrowed)
- tsl (torso-like)
- gukh (GUK-holder)
- modSP (modular serine protease)
- shf (shifted)
- shg (shotgun)
- Inx2 (Innexin 2)
- grh (grainy head)
- Ser (Serrate)
- Toll-7 (Toll-7)
- TBPH (TAR DNA-binding protein-43 homolog)
- Inx3 (Innexin 3)
- fz2 (frizzled 2)
- Nrx-IV (Neurexin IV)
- drl (derailed)
- ed (echinoid)
- kkv (krotzkopf verkehrt)
- Zyx (Zyxin)
- ihog (interference hedgehog)
- trn (tartan)
- dally (division abnormally delayed)
- bowl (brother of odd with entrails limited)
- Sxl (Sex lethal)
- Dll (Distal-less)
- dpp (decapentaplegic)
- mirr (mirror)
- EcR (Ecdysone receptor)
- noc (no ocelli)
- heph (hephaestus)
- Sema2b (Semaphorin 2b)
- Dlish (Dachs ligand with SH3s)
- Psi (P-element somatic inhibitor)
- Dad (Daughters against dpp)
- exd (extradenticle)
- Cad99C (Cadherin 99C)
- Gli (Gliotactin)
- 18w (18 wheeler)
- hbs (hibris)
- esn (espinas)
- uif (uninflatable)
- numb (numb)
- emc (extra macrochaetae)
- ft (fat)
- Fas3 (Fasciclin 3)
- Lrt (Leucine-rich tendon-specific protein)
- stan (starry night)
- fng (fringe)
- Rtnl1 (Reticulon-like1)
- fj (four-jointed)
- sn (singed)
- ci (cubitus interruptus)
- ths (thisbe)
- Nrg (Neuroglian)
- AGO1 (Argonaute-1)
- Sdc (Syndecan)
- sano (serrano)
- ewg (erect wing)
- wnd (wallenda)
- sinu (sinuous)
- ec (echinus)
- pk (prickle)
- Cad96Ca (Cadherin 96Ca)
- Ephrin (ephrin)
- Pcf11 (Pcf11 cleavage and polyadenylation factor subunit)
- rols (rolling pebbles)
- wg (wingless)
- Egfr (Epidermal growth factor receptor)
- ds (dachsous)
- TfAP-2 (Transcription factor AP-2)
- vari (varicose)
- Eph (Eph receptor tyrosine kinase)
- PlexA (Plexin A)
- Wnt5 (Wnt oncogene analog 5)
- mth (methuselah)
- sas (stranded at second)
